FURIN (Homo sapiens): relations recorded in MSigDB transcription factor motif sets

FURIN has its expression controlled by ELF2; ELK1; ETS1; ETS2; ETV7; GABPA; GABPB2; GATA1; JUN; KAT2B; MAZ; VDR.